Compounds and their targets, DrugCentral
Organism: Aplysia californica

deptropine: Soluble acetylcholine receptor (Q8WSF8; pKi 5.2; unclassified)
nicotine: Soluble acetylcholine receptor (Q8WSF8; pKi 7.52; unclassified)
